Organism: Rattus norvegicus
Source: miEAA, GO Annotations indirect mature

microRNAs (4):
rno-miR-143-3p, rno-miR-290, rno-miR-29a-3p, rno-miR-499-5p

microRNA set: calcineurin-NFAT signaling cascade (GO:0033173)
